VEGFR2 messenger RNA (VEGFR2 mRNA)
Therapeutic Target Database, discontinued target

Gene: KDR
Synonyms: VEGFR2 (mRNA); VEGFR-2 (mRNA); VEGF-2 receptor (mRNA); Protein-tyrosine kinase receptor flk-1 (mRNA); Kinase insert domain receptor (mRNA); Fetal liver kinase 1 (mRNA); FLK1 (mRNA); FLK-1 (mRNA); CD309 (mRNA)
Class: mRNA target
EC number: EC 2.7.10.1
Function: Plays an essential role in the regulation of angiogenesis, vascular development, vascular permeability, and embryonic hematopoiesis. Promotes proliferation, survival, migration and differentiation of endothelial cells. Promotes reorganization of the actin cytoskeleton. Isoforms lacking a transmembrane domain, such as isoform 2 and isoform 3, may function as decoy receptors for VEGFA, VEGFC and/or VEGFD. Isoform 2 plays an important role as negative regulator of VEGFA- and VEGFC-mediated lymphangiogenesis by limiting the amount of free VEGFA and/or VEGFC and preventing their binding to FLT4. Modulates FLT1 and FLT4 signaling by forming heterodimers. Binding of vascular growth factors to isoform 1 leads to the activation of several signaling cascades. Activation of PLCG1 leads to the production of the cellular signaling molecules diacylglycerol and inositol 1,4,5-trisphosphate and the activation of protein kinase C. Mediates activation of MAPK1/ERK2, MAPK3/ERK1 and the MAP kinase signaling pathway, as well as of the AKT1 signaling pathway. Mediates phosphorylation of PIK3R1, the regulatory subunit of phosphatidylinositol 3-kinase, reorganization of the actin cytoskeleton and activation of PTK2/FAK1. Required for VEGFA-mediated induction of NOS2 and NOS3, leading to the production of the signaling molecule nitric oxide (NO) by endothelial cells. Phosphorylates PLCG1. Promotes phosphorylation of FYN, NCK1, NOS3, PIK3R1, PTK2/FAK1 and SRC. Tyrosine-protein kinase that acts as a cell-surface receptor for VEGFA, VEGFC and VEGFD.

Drugs by highest clinical status
Discontinued in Phase 2: AGN211745
